Organism: Homo sapiens
Source: Harmonizome dataset DisGeNET Gene-Disease Associations
Set type: disease
Association: gene-disease associations curated from genetic association studies
Measurement: genetic association by data aggregation from genome-wide association and other genetic association studies

Genes (62):
AIM2, AK6, APOE, ARHGEF2, ARMH1, CAMP, CASP1, CCR5, CD40LG, CD70, CFTR, CXCL10, CXCL9, EBNA1BP2, FCN2, GATA2, HLA-B, HSPD1, HSPE1, ICAM1, IFNA1, IFNA13, IFNB1, IFNG, IFNGR1,
IL10, IL12RB1, IL17A, IL1B, IL2, IL23A, IL31RA, IL32, IL37, IL9, LANCL1, LTA4H, MAPK1, MLIP, NCAPG2, NLRP3, NMT1, NTM, PSMD7, PYCARD, RABEPK, RGMA, RPSA, SDHD, SERPINA1,
SLC11A1, STAT1, STAT4, STS, TLR2, TLR4, TNF, TNFRSF9, TNFSF4, TNFSF8, TNFSF9, TP63

Gene set: Mycobacterium Infection
Link: https://www.disgenet.org/browser/0/1/0/C1411934
